Disease: Diamond-Blackfan anemia 18
Species: Mus musculus
Database: Alliance of Genome Resources disease annotations
Description: A Diamond-Blackfan anemia that has material basis in heterozygous mutation in the RPL18 gene on chromosome 19q13.33.
Identifier: DOID:0111896
Synonyms: DBA18; RPL18-RELATED CONDITION; RPL18-related Diamond-Blackfan anemia
Parent terms: is a autosomal dominant disease; is a Diamond-Blackfan anemia
Evidence codes: IEA electronic annotation

Associated genes (1):
- Rpl18 (ribosomal protein L18): implicated via orthology, IEA based on RPL18 (Hsa)
